GO term: protein binding
Species: Xenopus laevis
Database: Gene Ontology annotations
Description: Binding to a protein.
Identifier: GO:0005515
Synonyms: protein amino acid binding
Parent terms: is a binding
Child terms with annotated genes: SNARE binding (3); G-protein alpha-subunit binding (8); p53 binding (16); signaling receptor binding (284); calmodulin binding (49); profilin binding (1); beta-catenin binding (22); cytoskeletal protein binding (424); transcription factor binding (89); Wnt-protein binding (19); growth factor binding (19); enzyme binding (277); protein domain specific binding (49); cytokine binding (14); clathrin binding (26); cyclin binding (5); heat shock protein binding (25); translation initiation factor binding (17); G-protein beta-subunit binding (18); ubiquitin-like protein binding (45); GTPase activating protein binding (1); very-low-density lipoprotein particle binding (1); nodal binding (2); co-receptor binding (1); histone binding (34); identical protein binding (178); laminin binding (3); proteoglycan binding (8); phosphatidylinositol 3-kinase binding (8); insulin binding (1); insulin receptor substrate binding (8); transmembrane transporter binding (7); S100 protein binding (3); dynein light chain binding (2); dynein heavy chain binding (2); dynein intermediate chain binding (12); SMAD binding (16); protein dimerization activity (400); calcium-dependent protein binding (6); cell adhesion molecule binding (26); protein kinase A binding (2); protein-folding chaperone binding (34); phosphoprotein binding (14); dynein light intermediate chain binding (9); importin-alpha family protein binding (2); translation elongation factor binding (2); proline-rich region binding (1); connexin binding (2); 14-3-3 protein binding (2); cullin family protein binding (6); modification-dependent protein binding (20); splicing factor binding (1)
Aspect: molecular function
Further genes annotated only to more specific terms: 1783
Evidence codes: IC inferred by curator; IDA direct assay; IMP mutant phenotype; IPI physical interaction; ISS sequence or structural similarity

Genes annotated directly (227):
- mcm7.L: enables, IPI with UniProtKB:P49739 PMID:8816774
- nodal1.L: enables, IPI with cer1.S PMID:10067895; IPI with gdf10.L PMID:12885561; IPI with cer1.S PMID:15466485; IPI with UniProtKB:Q76LW6 PMID:15466485; 1 more
- rae1.S: enables, IPI with kpnb1.S PMID:15851029
- cgn.L: enables, IPI with UniProtKB:Q91049 PMID:10491082; IPI with UniProtKB:Q9PUN1 PMID:10491082
- foxh1.L: enables, IPI with UniProtKB:Q13485 PMID:9389648; IPI with UniProtKB:Q15796 PMID:9389648
- dvl2.L: enables, IPI with axin2l.L PMID:10688669; IPI with UniProtKB:Q8UVJ6 PMID:11780127; IPI with UniProtKB:Q8QG92 PMID:11970895; IPI with UniProtKB:Q8R4A3 PMID:11970895; 8 more
- e2f4.S: enables, IPI with mcidas.S PMID:24934224
- nipbl.L: enables, IPI with mau2.S PMID:16682347
- gdf10.L: enables, IPI with cer1.S PMID:12885561
- wdpcp.L: enables, IPI with septin2.L PMID:20671153
- paip1.S: enables, IPI with pabpc1l.S PMID:15713657
- septin2.L: enables, IPI with wdpcp.L PMID:20671153; IPI with UniProtKB:Q6P5F9 PMID:26673895
- pef1.L: enables, IPI with XB5813854.L PMID:23159937
- ube2i.L: enables, IPI with sox9.S PMID:16256735; IPI with sox10.L PMID:16256735
- kpnb1.S: enables, IPI with rae1.S PMID:15851029; IPI with UniProtKB:P46777 PMID:9687515; IPI with UniProtKB:P62081 PMID:9687515; IPI with UniProtKB:P62750 PMID:9687515
- ocln.S: enables, IPI with cgn.L PMID:10491082
- ralb.L (v-ral simian leukemia viral oncogene homolog B L homeolog): enables, IPI with UniProtKB:Q9DDA3 PMID:15511640; IPI with ralbp1.S PMID:15511640; IPI with rap1gds1.L PMID:9753634; IPI with UniProtKB:Q15311 PMID:9753634; 1 more
- ddx6.L: enables, IPI with lsm14a.L PMID:17074753
- sdc4.L: enables, IPI with dvl2.L PMID:16604063; IC (has input dvl1.L) PMID:28427856
- birc5l.S (baculoviral IAP repeat-containing 5 like S homeolog): enables, IPI with incenp.L PMID:12221116; IPI with nploc4.S PMID:16322459; IPI with incenp.L PMID:17199039
- dazl.L: enables, IPI with UniProtKB:P20965 PMID:16001084; IPI with pabpc1l.S PMID:16001084
- h4c1.L: enables, IPI with UniProtKB:P84233 PMID:17293877; IPI with UniProtKB:Q16576 PMID:18571423
- eloc.S: enables, IPI with rab40c.S (occurs in Golgi apparatus) PMID:17627283
- pola1.S: enables, IPI with UniProtKB:O13046 PMID:19893489; IPI with tipin.L PMID:19893489
- dcc.L: enables, IPI with UniProtKB:P56270 PMID:11527412
- atr.L: enables, IPI with topbp1.L PMID:16530042
- msi1.L: enables, IPI with tent2.S PMID:24644291
- csnk1g1.S: enables, IPI with UniProtKB:Q9Y4X0 PMID:21304492
- rho.2.L: enables, IPI with UniProtKB:P51644 PMID:15728366
- rbpj.S: enables, IPI with UniProtKB:P0CJ62 PMID:21102556
- wee1.S: enables, IPI with pin1.L PMID:17360425
- tcf7l1.L: enables, IPI with UniProtKB:P70331-2 PMID:11238923; IPI with UniProtKB:Q98SK0 PMID:11238923; IPI with UniProtKB:Q8JJ48 PMID:15329348; IPI with tshz3.L PMID:17431396; 2 more
- elp3.L: enables, IPI with snai1.S PMID:27189455; IPI with snai2.L PMID:27189455
- ripply2.2.S: enables, IPI with UniProtKB:O42478 PMID:16586348; IPI with tbx6.L PMID:17577580
- mcidas.S: enables, IPI with e2f4.S PMID:24934224
- limd1.L: enables, IPI with snai1.S PMID:18331720
- insr.L: enables, IPI with UniProtKB:Q9BX66 PMID:11374898
- erlec1.S: enables, ISS
- chrd.S: enables, IPI with olfml3.L PMID:18775317; IPI with tll1.S PMID:18775317
- sox9.S (SRY-box 9 S homeolog): enables, IPI with sumo1.L PMID:16256735
- stk10.S: enables, IPI with plk1.S PMID:9831560
- supt16h.S: enables, IPI with vcp.S PMID:10682845
- mad1l1.L: enables, IPI with UniProtKB:Q91912 PMID:21666598
- plk1.S: enables, IPI with fbxo5.S PMID:17159919; IPI with mcm7.S PMID:18309293
- ctnnb1.L: enables, IPI with tshz3.L PMID:17431396; IPI with UniProtKB:P15884 PMID:17875931; IPI with UniProtKB:Q61473 PMID:17875931; IPI with UniProtKB:Q9R144 PMID:20708585; 1 more
- igf2bp3.L: enables, IPI with 42sp50.L PMID:20977669; IPI with ybx2.S PMID:20977669; IPI with pabpc1l.S PMID:20977669
- cdc25c.L: enables, IPI with UniProtKB:P18654 PMID:21041626
- tacc3.S: enables, IPI with eif4e1b.S PMID:10635326; IPI with cpeb1.L PMID:10635326; IPI with eif4e1b.S PMID:17086181
- gipc2.S: enables, IPI with igf1r.S PMID:11751850
- ppp2r2d.S: enables, IPI with arpp19.L PMID:21164013; IPI with ensa.S PMID:21164013
- mau2.S: enables, IPI with nipbl.L PMID:16682347; IPI with nipbl.S PMID:16682347
- arf4.L: enables, IPI with rho.2.L PMID:15728366
- chfr.L: enables, IPI with LOC108708523 PMID:18504434
- tcf3.L: enables, IPI with UniProtKB:Q61473 PMID:17875931; IPI with id3.L PMID:7734394
- samhd1.L: enables, IPI with rbbp8.L PMID:29670289
- sobp.L: enables, IDA (has input eya1.L) PMID:34414417; IDA (has input six1.L) PMID:34414417
- ncapd3.L: enables, IPI with smc2.L PMID:19915589; IPI with ncaph2.L PMID:19915589
- bub3.L: enables, IPI with znf207.S PMID:24462186
- cdk1.S: enables, IPI with spdyc.S PMID:10465793; IPI with UniProtKB:Q5IBH6 PMID:15611625; IPI with UniProtKB:Q5IBH7 PMID:15611625; IPI with UniProtKB:Q5MJ68 PMID:15611625
- eef2.L: enables, IPI with habp4.L PMID:36653451
- ncaph2.L: enables, IPI with ncapd3.L PMID:19915589
- fzd7.S: enables, IPI with UniProtKB:P51141 PMID:14636582
- nup54.S: enables, IPI with nup62.L PMID:26292704
- vegt.L (vegt protein L homeolog): enables, IPI with UniProtKB:P20263 PMID:17541407; IPI with pou5f3.2.L PMID:17541407; IPI with tcf7l1.S PMID:17541407; IPI with pou5f3.3.L PMID:17541407
- aurkb.L: enables, IPI with incenp.L PMID:10996078; IPI with incenp.L PMID:12221116; IPI with birc5l.S PMID:12221116; IPI with mtus1.L PMID:12919681; 2 more
- prickle1.S: enables, IPI with dvl2.L PMID:12699625
- gmnn.S: enables, IPI with cdt1.L PMID:17124498
- sumo1.L: enables, IPI with sox9.S PMID:16256735
- ran.L: enables, IPI with birc5l.S PMID:18591255; IPI with nemp1.L PMID:25946333; IPI with nemp1.S PMID:25946333
- vcp.S: enables, IPI with ssrp1.S PMID:10682845; IPI with supt16h.S PMID:10682845
- otx2.S: enables, IPI with sox2.L PMID:18385377
- mastl.L: enables, IPI with arpp19.L PMID:21164013; IPI with ensa.S PMID:21164013; IPI with arpp19.L PMID:21164014; IPI with ensa.S PMID:21164014
- pbx1.S: enables, IPI with meis1.S PMID:11960001
- ipo7.L: enables, IPI with UniProtKB:P46777 PMID:9687515; IPI with UniProtKB:P62081 PMID:9687515; IPI with UniProtKB:P62750 PMID:9687515
- cdc16.L: enables, IPI with cdc20.S PMID:22713866
- ppp2r5e.S: enables, IPI with fbxo43.L PMID:23019610
- grin1.L: enables, IPI with nr2b PMID:25008524
- stag1.S (STAG1 cohesin complex component S homeolog): enables, IPI with UniProtKB:O93309 PMID:10931856; IPI with UniProtKB:O93309 PMID:15855230
- csnk1a1.L: enables, IPI with c1h12orf43.L PMID:25157132
- pin1.L: enables, IPI with fbxo5.S PMID:17159919; IPI with wee1.S PMID:17360425
- foxd3.L: enables, IPI with UniProtKB:O42478 PMID:17138566
- nbn.L: enables, ISS
- adam11.L: enables, IPI (has input fzd7.L) PMID:37766964; IPI (has input bmp4.L) PMID:37766964
- rita1.L: enables, IPI with UniProtKB:Q06330 PMID:21102556; IPI with rbpj.S PMID:21102556
- wdr26.L: enables, IPI with axin1.L PMID:27098453
- mcm7.S: enables, IPI with plk1.S PMID:18309293; IPI with mcmbp.L PMID:21196493
- ventx2.2.S: enables, IPI with pou5f3.2.L PMID:15292233
- ccnb1.2.S: enables, IPI with spdyc.S PMID:10465793; IPI with nanos1.L PMID:21195170; IPI with nap1l1.S PMID:7622566; IPI with nap1l1.L PMID:7622566
- znf585b.S: enables, IPI with UniProtKB:P04637 PMID:18510931
- dact1.L: enables, IPI with dvl2.L PMID:11970895; IPI with dvl2.L PMID:19440376
- ppp2r5b.L: enables, IPI with UniProtKB:Q8BMD2 PMID:21878643
- znf207.S: enables, IPI with bub3.L PMID:24462186
- bard1.L: enables, IPI with brca1.L (occurs in BRCA1-BARD1 complex) PMID:17081976
- sh3rf1.S: enables, IPI with UniProtKB:O14964 PMID:16084064
- ppp2r2a.S: enables, IPI with fbxo43.L PMID:17881560
- dbf4.L (DBF4 zinc finger L homeolog): enables, IPI with chaf1a.L PMID:16826239
- cdc20.L: enables, IPI with UniProtKB:Q91912 PMID:21666598
- gdf3.S (growth differentiation factor 3 S homeolog): enables, IPI with nodal2.L PMID:12070085; IPI with dand5.S PMID:17239842
- ptk7.L: enables, IPI with wnt8a.L PMID:21772251; IPI with wnt3a.S PMID:21772251
- stag2.L (STAG2 cohesin complex component L homeolog): enables, IPI with UniProtKB:O93309 PMID:10931856; IPI with UniProtKB:O93309 PMID:15855230
- mcm5.L: enables, IPI with UniProtKB:P49739 PMID:9214646; IPI with UniProtKB:P49739 PMID:9214647
- incenp.L: enables, IPI with birc5l.S PMID:12221116; IPI with aurkb.L PMID:15866179; IPI with birc5.L PMID:17199039; IPI with birc5l.S PMID:17199039; 1 more
- ercc4.L: enables, ISS
- stat3.L: enables, IPI with id3.L PMID:19851287
- wdhd1.L: enables, IPI with tipin.L PMID:19893489; IPI with pola1.S PMID:19893489
- nanos1.L: enables, IPI with ccnb1.2.S PMID:21195170
- gsk3b.L (glycogen synthase kinase 3 beta L homeolog): enables, IPI with frat2.S PMID:9635432
- ccnb2.S: enables, IPI with spdyc.S PMID:10465793; IPI with nap1l1.S PMID:7622566; IPI with nap1l1.L PMID:7622566
- nuf2.L: enables, IPI with ndc80.S (occurs in Ndc80 complex; occurs in kinetochore) PMID:12514103; IPI with ndc80.S (occurs in Ndc80 complex; occurs in kinetochore) PMID:14738735
- h2bc11.S (H2B clustered histone 11 S homeolog): enables, IPI with UniProtKB:P18754 PMID:20739938
- zbtb33.S: enables, IPI with ctnnd1.L PMID:17084360
- zyx.S (zyxin S homeolog): enables, IPI with hesx1.L PMID:18297730
- dact1.S: enables, IPI with tcf7l1.L PMID:15329348; IPI with ctnnd1.L (occurs in perinuclear region of cytoplasm) PMID:17084360
- cdk2.S: enables, IPI with spdyc.L PMID:10202150; IPI with gmnc.S PMID:20383140
- cdc45.L (cell division cycle 45 L homeolog): enables, IPI with topbp1.L PMID:12743046; IPI with gmnc.S PMID:20383140
- wnt8a.L: enables, IPI with cer1.S PMID:10067895; IPI with ptk7.L PMID:21772251; IPI with UniProtKB:Q61091 PMID:22653731
- bmp1.S: enables, IPI with olfml3.L PMID:18775317
- traf6.L: enables, IPI with tifa.S PMID:16023795
- wdr77.S: enables, IPI with prmt5.S PMID:23451136
- igf1r.S: enables, IPI with gipc2.S PMID:11751850
- axin1.L: enables, IPI with UniProtKB:P35222 PMID:14600025; IPI with UniProtKB:P35222 PMID:18509060; IPI with apc.L PMID:18786926; IPI with wdr26.L PMID:27098453
- cdh3.S: enables, IPI with UniProtKB:Q02248 PMID:21552260; IPI with UniProtKB:Q23993 PMID:21552260
- mcm2.L: enables, IPI with UniProtKB:P49739 PMID:9214646; IPI with UniProtKB:P49739 PMID:9214647
- h3c14.L: enables, IPI with UniProtKB:P62799 PMID:17293877
- wnt11b.L: enables, IPI with frzb2.L PMID:16274967; IPI with UniProtKB:Q9DFH4 PMID:17202189; IPI with ryk.L PMID:18809723; IPI with sfrp5.L PMID:18981481
- hesx1.L: enables, IPI with zyx.S PMID:18297730
- cdk1.L: enables, IPI with spdyc.S PMID:10465793; IPI with UniProtKB:Q5IBH6 PMID:15611625; IPI with UniProtKB:Q5IBH7 PMID:15611625; IPI with UniProtKB:Q5MJ68 PMID:15611625
- brca1.L: enables, IPI with bard1.L (occurs in BRCA1-BARD1 complex) PMID:17081976
- banf1.L: enables, IPI with nemp1.L PMID:19167377; IPI with nemp1.S PMID:19167377
- tle4.S: enables, IPI with ripply2.2.S PMID:16586348; IPI with foxd3.L PMID:17138566; IPI with UniProtKB:P36402 PMID:9783587; IPI with tcf7l1.L PMID:9783587; 1 more
- btrc.S: enables, IPI with fbxo5.S PMID:17159919; IPI with cpeb1.L PMID:17986610
- pds5a.S (PDS5 cohesin associated factor A S homeolog): enables, IPI with UniProtKB:O93309 PMID:15855230
- c1h12orf43.L (chromosome 1 C12orf43 homolog L homeolog): enables, IPI with UniProtKB:P26233 PMID:25157132; IPI with dvl2.L PMID:25157132; IPI with csnk1a1.L PMID:25157132
- rbbp8.L: enables, IPI with UniProtKB:Q6INN8 PMID:29670289
- cdt1.L: enables, IPI with UniProtKB:O75496 PMID:11125146; IPI with gmnn.S PMID:17124498
- sdc4.S: enables, IPI with dvl2.L PMID:16604063
- ndc80.S: enables, IPI with nuf2.L (occurs in Ndc80 complex; occurs in kinetochore) PMID:12514103; IPI with nuf2.L (occurs in Ndc80 complex; occurs in kinetochore) PMID:14738735
- birc5.L: enables, IPI with incenp.L PMID:17199039
- hes4.L: enables, IPI with id3.L PMID:18721802
- ppp1cc.L: enables, IPI with casp2.L PMID:19730412; IPI with cenpe.S PMID:20691903
- tipin.L: enables, IPI with UniProtKB:Q3LGB9 PMID:17846426; IPI with UniProtKB:O13046 PMID:19893489; IPI with pola1.S PMID:19893489
- ybx2.S: enables, IPI with igf2bp3.L PMID:20977669
- arpc1b.S: enables, IPI with UniProtKB:Q6P5F9 PMID:26673895
- prmt5.S: enables, IPI with wdr77.S PMID:23451136
- id3.L (inhibitor of DNA binding 3, HLH protein L homeolog): enables, IPI with stat3.L PMID:19851287
- sympk.S: enables, IPI with UniProtKB:A8KBF3 PMID:19713941
- wnt3a.S (Wnt family member 3A S homeolog): enables, IPI with ptk7.L PMID:21772251
- atp6ap2.S: enables, IPI with UniProtKB:O35161 PMID:23292348; IPI with UniProtKB:Q9R0M0 PMID:23292348
- nup62.L: enables, IPI with nup54.S PMID:26292704
- fzd7.L: enables, IPI with UniProtKB:O93509 PMID:15272309
- tshz3.L: enables, IPI with UniProtKB:P26233 PMID:17431396; IPI with tcf7l1.L PMID:17431396
- eif4e1b.S: enables, IPI with tacc3.S PMID:10635326; IPI with tacc3.S PMID:17086181
- btf3.S: enables, IPI with gja1.L PMID:30242148
- meis1.S: enables, IPI with pbx1.S PMID:11960001
- fbxo5.S: enables, IPI with UniProtKB:Q71U00 PMID:11389834; IPI with plk1.S PMID:17159919; IPI with btrc.S PMID:17159919; IPI with pin1.L PMID:17159919
- sox2.L: enables, IPI with otx2.S PMID:18385377
- sqstm1.L (sequestosome 1 L homeolog): enables, IPI (has input vangl2.L) PMID:26754771; ISS (has input vangl2.L) PMID:26754771
- chaf1a.L: enables, IPI with dbf4.L PMID:16826239
- rab40c.S: enables, IPI with UniProtKB:Q6PHW7 (occurs in Golgi apparatus) PMID:17627283; IPI with UniProtKB:Q7ZX67 (occurs in cytoplasmic vesicle) PMID:17627283
- olfml3.L: enables, IPI with UniProtKB:P98070 PMID:18775317; IPI with chrd.S PMID:18775317
- tent2.S: enables, IPI with msi1.L PMID:24644291
- ctnnd1.L: enables, IPI with dvl2.L PMID:17084360; IPI with UniProtKB:Q8JJ48 (occurs in perinuclear region of cytoplasm) PMID:17084360; IPI with zbtb33.S PMID:17084360
- ufd1.S: enables, IPI with UniProtKB:P62972 PMID:18097415
- cdk4.S: enables, IPI with UniProtKB:P50755 PMID:17304238; IPI with UniProtKB:Q6GLD3 PMID:17304238
- snai1.S: enables, IPI with limd1.L PMID:18331720; IPI with UniProtKB:Q7TQJ8 PMID:18331720; IPI with UniProtKB:Q91XC0 PMID:18331720; IPI with UniProtKB:Q9QXD8 PMID:18331720; 1 more
- traf6.S: enables, IPI with tifa.S PMID:16023795
- mcm3.L: enables, IPI with mcm7.L PMID:8816774; IPI with mcm2.L PMID:9214646; IPI with mcm5.L PMID:9214646; IPI with mcm2.L PMID:9214647; 1 more
- csnk2b.S: enables, IPI with UniProtKB:B5TR11 PMID:22193776
- topbp1.L: enables, IPI with cdc45.L PMID:12743046; IPI with UniProtKB:Q33DM4 PMID:16782873; IPI with ticrr.L PMID:20116089; IPI with gmnc.S PMID:20383140
- nlk.2.S: enables, IPI with sox11.S PMID:12047350; IPI with sox11.L PMID:12047350; IPI with hmgxb4.S PMID:12875653; IPI with stat3.L PMID:15004007
- tll1.S: enables, IPI with chrd.S PMID:18775317
- tdrd6.L: enables, IPI with UniProtKB:A8KBF3 PMID:19713941
- nemp1.L: enables, IPI with banf1.S PMID:19167377; IPI with banf1.L PMID:19167377; IPI with UniProtKB:P52301 PMID:25946333
- sgo1.L: enables, IPI with UniProtKB:Q91912 PMID:21666598
- ticrr.L: enables, IPI with topbp1.L PMID:20116089
- dand5.S: enables, IPI with nodal1.L PMID:17239842; IPI with gdf3.S PMID:17239842
- efnb1.L: enables, IPI with UniProtKB:P52631 PMID:17954917; IPI with lmo4.2.L PMID:17954917
- dnai2.S: enables, IPI with dnaaf8.L PMID:33263282
- smc2.L: enables, IPI with ncapd3.L PMID:19915589; IPI with ncapd2.S PMID:19915589
- casp2.L: enables, IPI with ppp1cc.L PMID:19730412
- axin2l.L: enables, IPI with UniProtKB:O35625 PMID:10688669; IPI with dvl2.L PMID:10688669
- ncapd2.S: enables, IPI with smc2.L PMID:19915589
- prmt1.S: enables, IPI with cirbp.S PMID:12466543
- mapk15.L: enables, IPI with dvl2.L PMID:25823377
- apc.L: enables, IPI with UniProtKB:O15169 PMID:18786926; IPI with UniProtKB:O43150 PMID:18786926; IPI with UniProtKB:Q9ULH1 PMID:18786926; IPI with axin1.L PMID:18786926
- tpt1.L: enables, IPI with chfr.L PMID:18504434
- vangl2.L: enables, IMP (part of establishment of planar polarity; occurs in plasma membrane protein complex; has input prickle3.L) PMID:34806749; IMP (has input prickle3.L) PMID:34806749
- ssrp1.S: enables, IPI with vcp.S PMID:10682845
- cdc23.L: enables, IPI with cdc20.S PMID:22713866
- fbxo43.L (F-box protein 43 L homeolog): enables, IPI with rps6ka3.L PMID:17410130; IPI with ppp2r2a.S PMID:17881560; IPI with UniProtKB:Q6GQ04 PMID:21399619; IPI with ppp2r5e.S PMID:23019610; 1 more
- 42sp50.L: enables, IPI with igf2bp3.L PMID:20977669
- rps6ka3.L: enables, IPI with fbxo43.L PMID:17410130
- itpr1.S (inositol 1,4,5-trisphosphate receptor type 1 S homeolog): enables, IPI with UniProtKB:Q13563 PMID:16223735
- gmnc.S: enables, IPI with cdk2.S PMID:20383140; IPI with topbp1.L PMID:20383140; IPI with cdc45.L PMID:20383140
- pabpc1.S: enables, IPI with UniProtKB:Q9H074 PMID:10970864; IPI with UniProtKB:Q91855 PMID:12489691; IPI with pabpc1l.S PMID:15713657; IPI with dazl.L PMID:16001084; 4 more
- nploc4.S: enables, IPI with birc5l.S PMID:16322459
- rap2a.S (RAP2A, member of RAS oncogene family S homeolog): enables, IPI with rab40c.S (occurs in cytoplasmic vesicle) PMID:17627283
- sox11.L: enables, IPI with nlk.2.S PMID:12047350
- XB5813854.L: enables, IPI with pef1.L PMID:23159937
- cpeb1.L: enables, IPI with tacc3.S PMID:10635326; IPI with btrc.S PMID:17986610
- tnfrsf12a.L: enables, IPI with UniProtKB:O43508 PMID:23438059
- pou5f3.2.L: enables, IPI with ventx2.2.S PMID:15292233; IPI with vegt.L PMID:17541407; IPI with tcf7l1.S PMID:17541407
- elavl1.L: enables, IPI with cirbp.S PMID:13679363
- pabpc1l.S: enables, IPI with UniProtKB:Q91855 PMID:12489691; IPI with UniProtKB:P20965 PMID:15713657; IPI with UniProtKB:Q7ZYB4 PMID:15713657; IPI with dazl.L PMID:16001084; 2 more
- nemp1.S: enables, IPI with banf1.S PMID:19167377; IPI with banf1.L PMID:19167377; IPI with UniProtKB:P52301 PMID:25946333
- lmo4.2.L: enables, IPI with efnb1.L PMID:17954917
- raf1.S: enables, IPI with UniProtKB:Q95QW4 PMID:15096503
- tcf7l1.S: enables, IPI with vegt.L PMID:17541407; IPI with pou5f3.2.L PMID:17541407; IPI with UniProtKB:O42478 PMID:9783587
- nipbl.S: enables, IPI with mau2.S PMID:16682347
- hnrnpab.L: enables, IPI with UniProtKB:P26599 PMID:16373488
- mak.L: enables, IPI with dvl2.L PMID:16790480
- mcmbp.L: enables, IPI with mcm7.S PMID:21196493
- six1.L (SIX homeobox 1 L homeolog): enables, IDA (has input eya1.L) PMID:34414417
- h1-8.S: enables, IPI with nap1l1.S PMID:15928086; IPI with nap1l1.L PMID:15928086
- eif5a2.L: enables, IPI with dapl1.S PMID:36653451
- snai2.L: enables, IPI with elp3.L PMID:27189455
- lhx1.L: enables, IPI with UniProtKB:P35680 PMID:21281489; IPI with UniProtKB:P70060 PMID:8918878; IPI with UniProtKB:P70060 PMID:9468533; IPI with UniProtKB:P70662 PMID:9468533
- ncoa3.S: enables, IPI with ncoa3.S PMID:10567404
- frat2.S: enables, IPI with gsk3b.L PMID:9635432
- cdc20.S (cell division cycle 20 S homeolog): enables, IPI with UniProtKB:Q0P4V8 PMID:22713866; IPI with cdc16.L PMID:22713866; IPI with cdc23.L PMID:22713866
- sox11.S: enables, IPI with nlk.2.S PMID:12047350
- npm2.L: enables, IPI with UniProtKB:P52292 PMID:20965181
- ttr.L: enables, IPI with UniProtKB:P02753 PMID:11080066
- skp1.L: enables, IPI with fbxo5.S PMID:11389834
- cirbp.S (cold inducible RNA binding protein S homeolog): enables, IPI with elavl1.L PMID:13679363
- ccnd1.L (cyclin D1 L homeolog): enables, IPI with cdk4.S PMID:17304238
- banf1.S: enables, IPI with nemp1.L PMID:19167377; IPI with nemp1.S PMID:19167377
